Disease: inflammatory bowel disease 28
Species: Mus musculus
Database: Alliance of Genome Resources disease annotations
Description: An inflammatory bowel disease characterized by autosomal recessive inheritance that has material basis in homozygous or compound heterozygous mutation in the IL10RA gene on chromosome 11q23.
Identifier: DOID:0110899
Synonyms: autosomal recessive inflammatory bowel disease 28; early onset autosomal recessive inflammatory bowel disease 28; IBD28
Parent terms: is a inflammatory bowel disease; is a autosomal recessive disease
Evidence codes: IEA electronic annotation

Associated genes (1):
- Il10ra (interleukin 10 receptor, alpha): implicated via orthology, IEA based on IL10RA (Hsa)
